# nuclear pore outer ring

Organism: Rattus norvegicus
Source: Gene Ontology annotations
Aspect: cellular component
Evidence codes: IBA biological aspect of ancestor; IEA electronic annotation; ISO sequence orthology; ISS sequence or structural similarity

A subcomplex of the nuclear pore complex (NPC) that forms the outer rings of the core scaffold, a lattice-like structure that gives the NPC its shape and strength. In S. cerevisiae, the two outer rings each contain multiple copies of the following proteins: Nup133p, Nup120p, Nup145Cp, Nup85p, Nup84p, Seh1p, and Sec13p. In vertebrates, the two outer rings each contain multiple copies of the following proteins: Nup133, Nup160, Nup96, Nup75, Nup107, Seh1, Sec13, Nup43, Nup37, and ALADIN. Components are arranged in 8-fold symmetrical 'spokes' around the central transport channel. A single 'spoke', can be isolated and is sometimes referred to as the Nup84 complex (S. cerevisiae) or the Nup107-160 complex (vertebrates).

Genes annotated directly (10):
- Nup107 (nucleoporin 107): part of, ISS; IBA; ISO
- Seh1l (SEH1-like nucleoporin): part of, IEA; ISO
- Nup98 (nucleoporin 98 and 96 precursor): part of, ISS; IEA; ISO
- Nup43 (nucleoporin 43): part of, ISO
- Ahctf1 (AT hook containing transcription factor 1): part of, ISO
- Sec13 (SEC13, nuclear pore and COPII component): part of, ISS; IBA; ISO
- Nup37 (nucleoporin 37): part of, IEA; IBA; ISO
- Nup85 (nucleoporin 85): part of, ISS; IBA; ISO
- Nup160 (nucleoporin 160): part of, ISO
- Nup133 (nucleoporin 133): part of, IBA; IEA; ISO

Identifier: GO:0031080
Synonyms: Nup107-120 complex; Nup107-160 complex; Nup84 complex
Parent terms: is a nuclear protein-containing complex; part of nuclear pore
